cAMP metabolic process
Rattus norvegicus, Gene Ontology annotations

The chemical reactions and pathways involving the nucleotide cAMP (cyclic AMP, adenosine 3',5'-cyclophosphate).

Identifier: GO:0046058
Synonyms: 3',5' cAMP metabolic process; 3',5' cAMP metabolism; 3',5'-cAMP metabolic process; 3',5'-cAMP metabolism; adenosine 3',5'-cyclophosphate metabolic process; adenosine 3',5'-cyclophosphate metabolism
Parent terms: is a purine ribonucleotide metabolic process; is a cyclic purine nucleotide metabolic process
Child terms with annotated genes: cAMP biosynthetic process (17); cAMP catabolic process (8)
Aspect: biological process
Evidence codes: IDA direct assay; IEA electronic annotation; IMP mutant phenotype; ISO sequence orthology

Genes annotated directly (5):
- Adcyap1r1 (ADCYAP receptor type I): involved in, IMP PMID:16905223
- Cacnb4 (calcium voltage-gated channel auxiliary subunit beta 4): acts upstream of or within, ISO
- Epha2 (Eph receptor A2): involved in, IEA; ISO
- Hrh3 (histamine receptor H3): involved in, IDA PMID:11130725
- Ptger2 (prostaglandin E receptor 2): involved in, IDA PMID:20180098; IDA PMID:27973680

Further genes annotated to more specific terms (23):
Adcy1, Adcy10, Adcy2, Adcy3, Adcy4, Adcy5, Adcy6, Adcy7, Adcy8, Adcy9, Adcyap1, Cartpt, Ntsr1, Pde10a, Pde2a, Pde4a, Pde4b, Pde4c, Pde4d, Pde7a, Pde8b, Ptger3, Ptger4
